RORA (RAR related orphan receptor A)
Homo sapiens, ChEA3 tissue library, muscle

Content: genes co-expressed with the factor in samples of this tissue

Co-expressed genes (300):
ABCA5, PDE4D, DDI2, KDM7A, SOX6, SLC16A10, AFF1, SPPL2A, PYGO1, PPM1L, DMD, KMT2C, UBN2, RC3H1, SNRPGP4, MBNL1, HECTD1, ATOSA, TP63, SSH2, ZC3H6, VPS13D, RALGAPA2, EYA4, MFSD1P1,
CMYA5, CLIP1, USP24, CEP350, CH17-472G23.4, PRKAA2, USP54, KIF1B, RALGAPA1, ZBTB44, NEB, USP25, EGF, GCFC2, UBR3, HSPBAP1, CACUL1, LRRC37A2, PCNT, UBR2, PPM1A, ECPAS, SAR1B, ESR2, RIF1,
ASH1L, PDE4DIP, INO80D, PIAS2, ZBTB20, MED13, ZBTB16, LONRF3, MAP2K6, PSME4, HIVEP2, DIAPH2, FHIP1A, ZNF782, TUT4, MPV17L, PCM1, RP11-213G2.3, COL4A3, FBXO32, HDAC4, KIAA1217, HOOK3, N4BP2L2, NHLRC2,
WDR7, USF3, ATG2B, ZBTB43, SMAD4, AC013461.1, DYRK1A, USP31, ROCK2, IKZF2, SLC7A2, TDRD3, ADAM20, CXCR6, PDE7A, ELF2, BRD10, UBE3A, AKAP9, SYNE2, TMEM14EP, ARL17B, CEP85L, GIGYF2, ZCCHC2,
ELK4, RAB21, BEST3, SP4, SVIL, LNPEP, VPS13A, ARIH1, PCMTD1, PCDHGB8P, SMG1, ZNF33A, SIX4, TTC21B, MYPN, SMG1P5, RMND5A, CLASP2, ATP8A2P2, AMOTL1, DENND4A, SNX13, STRN3, PCDHGA8, CDKAL1,
ANO5, SMYD4, TMEM170B, ZC3H12C, USP47, TATDN2P3, B3GALNT2, RPS6KA3, USP6, GS1-115G20.2, OSBPL6, CNOT4, GPATCH2L, AC107081.1, FBXL4, ZZEF1, BICRAL, NFIA, CTD-2540L5.9, KPNA4, SOS2, FOXN3, TTN, DDX10P1, ARID1B,
ZXDC, ARHGAP10, USP13, SMG1P1, RICTOR, CTD-2146O16.1, KLHL24, GANC, CEP68, ESR1, ITGAD, AKAP6, MTR, FILIP1L, FGD4, GOLGA4, ATP8A1, SPATA31G1, MARCHF6, F8, INSR, ZNF407, TSPYL6, CLASP1, MED13L,
SPAG9, CARINH, MORC3, ABCC9, ZNF573, EPC1, KLHL8, ZNF780B, NAA25, NRIP1, VWA8, PCDHGB9P, FBXW7, MKRN5P, RLIMP1, STAG3, DENND2C, MTMR10, KANSL1L, ZYG11B, EGLN1, OTUD7B, TCP11L2, UNC13B, ACOX1,
DAPK2, MLANA, ZNF91, TTBK2, NR3C2, MDN1, NR1D2, KANSL1, CPEB4, ADCY2, RP11-315D13.1, HERC1, NCOR1, DPH6, PM20D2, USP15, TNKS2, PDE11A, MRPS30, ATG14, RP1-106C24.1, PTPN4, NAA16, ZFX, GPD2,
PATJ, CLTCL1, LIFR, SLC49A4, REV1, ZNF236, USO1, NEK10, AC003989.4, EXOC8, PPP1R3A, ARK2N, BRWD1, FAM185A, BMP2KL, KIAA0232, ANKAR, BLTP1, RP11-730A19.5, HELZ, KCNN3, ZFYVE9, RP11-18B3.2, RFX7, PKD2L2,
PTPRQ, INO80, PDLIM3, HIPK3, TXLNB, UNC13C, FOXJ3, MTPAP, DPP8, MDM4, UHRF2P1, FOXO1, ATXN7, ATXN1, CPED1, SPG11, TAF1, SLCO5A1, SNX27, FGGY, STX17, LRRK2, XRN1, PER2, CFAP61,
MIGA1, NME9, VPS13C, TOGARAM1, PHF20, RP11-274B21.1, UBR5, FNIP1, MED28, CPEB3, NRDE2, PALMD, PARD3, SLC60A2, DNAJC16, ABCA10, RP11-8L18.3, LIMCH1, KCNRG, ZNF507, ANKRD12, MYOM2, ZBTB25, ANGPT2, ETF1P2
